Organism: Mus musculus
Source: TFLink, small- and large-scale evidence (part 2 of 3)

Targets, continued:
Mmadhc Vcf2 Nudcd2 Mcl1 Nnt Capn1 Lhpp Fgf20 Ptpra Mettl16 Atxn7l3b Tbc1d9 Cstb Gng8 Tnk1 Shank1 Fundc2b Mxd1 Miga2 Tomm7 Mettl3 Faap20 Dennd1b Ppil4 Sdhaf4
Pdlim5 Tbcb Hhatl Lrp8 Tsen15 Mapkapk5 Mlec Rbm14 Nsg2 Tprn Gipc2 Lrmda Abcc1 Noa1 Rad54b Glmp Itfg1 Acbd5 Ltbr Slfn8 R3hcc1 Vars2 Arfrp1 Prkca Islr2
Trir Elovl7 Polk Brk1 Gatad2a Mapkap1 Celf2 Tyw3 Jade2 Dnajc10 Dmxl2 Rps20 Rgp1 Plscr1 Arih1 Gstm5 Rab30 Dclre1c Timm17b Ints3 Rhof Ankib1 Tmem256 Otub1 Naglu
Yars1 Urod Acer2 Sec61g Tmem87a Nars2 Cnbp Qrich1 Zfp418 Tmem232 Apold1 Coxfa4 Reep3 Hmgcl Tmem164 Ralbp1 Wdr31 Trmt1l Elavl1 Sppl2b Sdf2 Tspan31 Calm1 Lctl Tbc1d10c
Phf11b Slc1a5 Msrb2 Mbd4 Ate1 Rps25 Liat1 Tent2 Trappc2 Fbxo28 Lat Tdrkh Medag Itgal Acads Polr3e Creld1 Mtnd4 Tprkb Mif4gd Septin11 Ppp1r35 Rpap1 Garin3 Ckap2l
Gcdh Spsb1 Vps52 Map2k7 Tango6 Prdm5 Ipo8 Bahcc1 Efcab7 Zfp574 Xpo6 Pkm Fam187b B4galnt1 Hint3 Cops3 Slc35c1 Brip1 Gzf1 Slc31a2 Mogat1 Serpina3g Rnf182 Ap5s1 Pip5k1b
Baiap3 Susd6 Bpgm Grsf1 Ociad1 Pex3 Snx17 Eva1b Ndnf Psmd8 Fndc3b Cstf2 Gpr45 Brcc3 Gad2 Acer3 Serpine2 Ripk2 Tomm20 Dnajc3 Osm Frg2f1 Cep152 Spidr Dnaja3
Ptrh1 Eed Csnk1g3 Prpf19 Rapgef3 Mrpl28 Usp5 Hectd3 Trib3 Slc7a11 Wdr46 Coq3 Arf2 Krtap2-20 Chmp4b Ttc1 Polr1h Zfp961 Dab2 Txn2 Hap1 Zbtb24 S1pr5 Kdm1b Mpz
Map4k2 Zkscan17 Fam20a Tbc1d8 3300002I08Rik Zfp36 Dnm1 Cfap74 Smad6 Trpm4 Ube2e1 Ift27 Acap2 Gusb Yju2 Cmas Crlf2 Hamp Gmeb2 St6galnac6 Tmed5 Oxld1 Mrto4 Pip5k1a Pals2
Atox1 Ddb1 Gm9945 Yod1 Ica1l Rnf43 Zmiz2 Gsta4 Pfkp Cpeb1 Pcna Upf1 Gmds Brsk2 Lrrc41 Cysltr1 Tafa3 Papolg Zfat Myo1d Rtn4rl1 Derl1 Sec24d Tmed7 Ppp1r3f
Habp4 Carinh Tmprss9 Nufip2 Psmb5 Gne Pcdhb1 Mrps25 3110001I22Rik Rbm42 Ost4 Naga Helz Tob1 Krtap2-22 Me3 Clcn2 Dck Smo Rpl22 Nrm Fmc1 Mamdc4 Gm37240 Zdhhc17
Abcb1a Msh6 Ppm1g Pprc1 Keap1 Lrp4 Mak16 Cdin1 Msi2 Timm44 Sfxn1 Dnttip1 Wdr35 Dock11 Gnb2 Ttll9 Ascc3 Sugt1 Agk Gm13271 Commd1 Abitram Ppp4r2 Vamp4 Usp10
Pnlip Ahsa2 Lhfpl7 Fbxl8 Nsmce4a Borcs5 Bcl2l12 Rbbp5 Fhad1 Dis3 Micall1 Psmg4 Lmnb2 Gtf2h4 Neu2 Ranbp9 Sgsm2 Sstr2 Spata13 Mthfd2 Phpt1 Desi1 Scimp Snap29 Dnajb11
Sf3a3 Trio Synrg Fam90a1b Tmc8 Socs1 Zfp275 Igflr1 Traf6 Rpl15 Neu4 Gm10644 Umad1 Acad10 Inka2 Slc68a2 Dcbld2 Gpx8 Ldb1 Sipa1l3 L3mbtl2 Pcca Chka Drosha Ablim1
Tmed4 Wdr41 Nudt17 Aif1 Mnmip1 Cdk5rap1 Emd Capn2 Aicda Pabpc4 Swi5 Rsph1 Insig1 Dapk1 Rnf113a2 Zfp369 Eif2d Zcchc8 Ahnak Kctd12 Cab39 Eomes Hbp1 Ormdl3 Rcsd1
Rtraf Eif2b3 Glis1 Prkar2a Suclg1 Slc25a16 Rfc2 Ankrd33b Chpf Eef1akmt1 Polr1g Garem2 E2f7 Golph3l Maea Ppp3ca Bcl2l1 Zfp638 Ints6l Hscb Hmgcll1 Bmp7 Deaf1 Dtl Lrrc20
Sec13 Cbfb Dnajb2 Rap1a Ergic2 Snapc3 Rab15 Gstt2 Vhl Ctnna3 Tcirg1 Lamc1 Slc5a9 Xpo5 Snx32 Arhgef7 Gm20708 Pcdh12 Tmem106a Dennd1c Map4 Smg6 Stag1 Tomm6 Samd4
Pop7 Nfyc Atrnl1 Gphr Cpne6 Anxa5 Plekhm2 Ulk1 Pkib 1110004F10Rik Tmem268 Pogz Bzw1 Kcnk5 Cdk14 Pfdn4 Casp8 Celsr1 Morc3 Trp53inp2 Tex19.1 Rnaseh2c Cdadc1 Pomt2 Ippk
P2rx7 U2af1l4 Snx20 Cog7 Prss41 Mrpl43 Lrrc45 Per1 Dnali1 Sec14l2 Rpl24 Sod1 Arhgef16 Aftph Myo9b Pter Rnf7l Actg1 Ifit3b Znrd2 Lnx1 Zfp663 Kmt2a Mx2 Apex2
Dlg1 Tigd3 Eps15 Pom121 Ercc8 Mrpl44 Tlr2 D930048N14Rik Rer1 Atf3 Anp32a Vps4a Ndrg4 Frmpd1 Sc5d Fbxw2 Snf8 Rabl3 Gcfc2 Ppp1r13b Bspry Bphl Dguok Dmbx1 Setdb2
Tbc1d17 Phlpp2 Rps5 Stxbp3 Ptgs2 Dpm3 Ap3b1 Mthfd2l Fbxl3 Rorc Cavin4 Tcp11l1 Mat2a Vav2 Slc38a7 Smim30 Mast3 Pdap1 Ccdc92 Tmem158 Cmtm3 Rsph3b Cnot3 Bsdc1 Ctla2b
Ngdn Itgb1bp1 Gosr2 Pitpnb Flvcr1 Ddx21 Cdc50a Sepsecs Ampd2 Pmaip1 Rnf19b Gapdh Arl2 Itm2b Erich1 Alkbh6 Fpgt Rgs3 Smg7 Gpkow Armc9 Gmcl1 Clcn3 Rpusd2 Angel2
Rubcn Bfar Jmy Fam131c Glmn Mcfd2 Nrxn3 Nmd3 9130213A22Rik Mfn1 Nvl Mef2b Zfp341 Dnajb13 Pank2 Usp19 Spmip7 Wipi2 Cfap58 Mark4 Syncrip Zfp113 Myl6b Atp5mg Tiprl
Exoc3 Lin37 Ppid Mrps9 Clip3 Wdr45b Camk2b Hsph1 Atosa Brat1 Frs3 Apeh Cul4a Ints11 Emp3 Nckap1 Mtmr6 Naprt Arhgap17 Vti1b Acacb Mex3a Tbc1d5 Mgst3 Tsen54
Isg20l2 Pcnx3 Rngtt Ppp2r5d Trim30b Kpna3 Acp1 Trex1 Glyr1 Utp14b Xrcc5 Kctd5 Zdhhc4 Ehmt2 Ptgir Nup37 Spcs3 Terb1 Prdm11 Nprl3 Ints7 Ddr1 Utp18 Kdm1a Larp1b
Fam76a Ndufv2 Card11 Spout1 Pik3c2a Ube2q1 Flot1 Cr1l Frmd8 Esr2 Prkd2 St8sia4 Gja4 Cul3 Ints12 Dcaf8 Manba Chrm3 Cyp46a1 Faap100 Cyp4v3 Mcrip1 Ing3 Dtx3 Actl6b
Mitf Gnptg Set Oas3 Zfp39 Bmp1 Med25 Atg4a Fgl2 Ogfod2 Pou4f1 Tusc2 Arhgap12 Ypel1 Tbcc Cpox Get3 Pole Hlx Atic Khsrp Mt4 Galnt1 Ska3 Spata17
Tmod4 Celf3 E130116L18Rik Fgfr2 Cwh43 Wdr3 Cdkn1a Cpeb3 Spire2 Pitx3 Ggact Cstdc2 Tgfbr2 Tor1aip1 Pum2 H1f10 Tmem50a Mmp28 Elmo2 Lamb1 Fam78a Dmrta2 Map2k3 Pdzd8 Rnf157
Clec2l Gatd1 Paxip1 Csnk2a1 Mrps27 Cln8 Klhl18 Eef1akmt4 Nwd1 Acbd4 Gbp2 Elk4 Ppip5k2 Kdm7a Rbks Unc5cl Dmap1 Luzp1 Nms Tmem275 Sqor Rhog Tmc6 Psmd14 Fbln1
Eepd1 Crls1 Klc3 Cers4 Phka2 Gpx1 Ppox Wdr55 Gbx1 Sppl2a Gnas Zfp953 Cyren Ppp1r15a Anapc13 Slc25a22 Mrpl15 N4bp2l2 Asgr1 Helz2 Mettl15 Adarb1 Sav1 Cd99l2 Bmyc
H2-Q4 Arhgap23 Pten Tshr Tef Kcnj8 Klhdc8a Magt1 Chpf2 Hsdl1 Nefm Snrpa Shf Fhip1b Nlrx1 Mmgt2 Atp6v1c2 Clpp Tgif2 Cog1 Unk Hexim2 Mmp17 Ctu2 Rab11fip2
Slc11a2 Slc1a2 Ube2l3 Fads2 Sack1g Trub1 Chaf1b Itpkc Msl2 Tnfrsf18 Rnaseh2a Adam10 Sit1 Dnajc5b Rabep2 Eif3i Pinx1 Zfp346 Itpka Pdzd11 Pla2g6 Zbtb34 Gkap1 Sumo3 Brca1
Tmem231 Rps6ka1 Polr1f Kif11 Rab11fip5 Lrrc52 Rap2a Pdia5 Wrap73 Eif3f Pnpla8 Lsm5 Myg1 Uqcrq Ercc2 Nf1 Slc61a1 Gmps Psmd9 Camkk2 Rfc3 Aebp2 Glul Jarid2 Tnfaip1
Tbc1d1 Capn7 Casd1 Nme6 Zc3h8 Acsl4 Cxxc4 Btaf1 Rdh1 Pcmtd2 Fars2 Setbp1 Gm20390 Nsun3 Adat1 Hltf Alg8 Mrpl10 Fam151b Tespa1 Aldh1a1 Srp9 Acsf3 Usp34 Mef2d
Cyhr1 Akt2 Ttc13 Magi3 Miip Fam216a Ccdc117 Rbm3 Tmed9 Zbtb7a Eef1e1 Plagl1 Pwwp3a Eral1 Pafah1b3 Pamr1 Spag6 Rps4x Il3ra Nus1 Rnmt Rnf114 Prdx6 Polr2b Gm13278
Rnf11 Hcn1 Lsm7 Shmt2 Zdhhc3 Serinc4 Cdkl1 C730034F03Rik E4f1 Scamp4 Rbm26 Atxn2l Czib Cwc25 Evi5l Il2rb Foxo4 Med9 Extl2 Xcl1 Zdhhc13 Flcn Nsfl1c Mdfic Nsmce1
Ifngr2 Tmf1 Plcxd2 Atp2b1 Orc1 Klk1b27 Slfn3 Mycbp Syne2 Hdac7 Tcea2 Slc27a2 Pjvk BC025920 Prkch Kbtbd6 Stx17 Ift56 Ppdpf Myo7a Cstf3 Cenpo Orc3 Idh3a 2610008E11Rik
AW554918 Kcnab1 Esf1 Jmjd6 Ahcyl1 Myh7 Mien1 Snx27 Tctn3 Rsbn1l Fancf Ppp1r9b Mink1 Zfp825 Shc1 Cemip2 Zfp28 Arhgef9 Mark2 Ppm1h Chst1 Slc47a1 Pfkm Sec14l1 Alyref2
Drc2 Lyrm4 Tspan9 Med22 Park7 Vash1 Prpf4b Tbcd Chrdl2 Mrm1 Top2b E2f4 Smarcc2 Cbx4 Lztfl1 Zfp58 Lrp11 Pkn3 Lad1 Grn Rlim Fcho2 Prpf40a Zfp142 Cd48
Washc5 Smagp Spc25 Ccnk Armcx3 Pgpep1l Mms19 Aplp2 Cds1 Syne3 Mt2 Evi5 Slc9a9 Traf2 Kyat1 Ddt Fgf16 Csnk1g1 Ngrn C1ql1 Msh2 Drc8 Smc3 Msl3l2 Dna2
Snw1 Syce2 Hfe Thumpd3 Iqcf3 Cep295nl Slc30a4 Shc3 Wdr82 4933406P04Rik Mterf2 Aco2 Mtrf1l C2cd2l Rpl28 Sack1d Lzts3 Hnrnpul1 Gm20695 Sf3b3 Atg5 Polg Dxo Rad1 Traf5
Lrch1 Gars1 Vps26a Rtf2 Katnbl1 Cox17 Mpc2 Tubb3 Ppm1k Sec24a Pcyt1b Ddx60 Patj Gng7 Cbarp Inhba Agpat1 Atp6ap1 Gdf9 Stxbp2 Ackr4 Dnaaf4 Cpq Dpy30 Prn
Rccd1 Hps6 Mrps7 Unc13a Cul5 Rnf213 Celf5 Ppp1r7 Ola1 Mrps33 Exph5 Tmem9 Osbpl10 Rft1 Chrac1 Dctn3 Mfap3 Nmbr Proser2 Ahsa1 Ipo9 C1ql4 Kmt2b Ywhaz Phykpl
Hnrnpm Fibp Myh9 Tmem50b Pde4a Iqcb1 Fam168b Nfe2l1 Necap2 Mbd6 Ubald1 Ccr7 Itgb3bp Col1a1 Plekhg2 Edem3 Tsc22d3 Pxn Aagab Tbpl1 Cbx2 Fam120c Gid4 Mfap1a Ube2ql1
Ccdc124 Trim35 Cct3 Trpm5 Pafah2 Nags Klf9 Cacnb3 Ppih Vipas39 Dhx8 Zc3h12d Celf6 Faap24 Prmt3 Rdh13 Paip2b Slc5a11 Pqbp1 B4galt5 Gm20715 Dgat1 Copz1 Lgmn Mrpl17
Ash2l Aco1 Mtmr1 Lrr1 Fuca2 Trpm6 Tmem70 Cdk4 Gosr1 Wdpcp Dedd2 Thoc2 Cebpa Appl1 Kars1 Atp6v0d2 Adar Mphosph6 Smpd1 Rpn1 Slu7 Prkcsh Jak3 Magee2 Eri2
Slc20a1 Pip5k1c Prelid3a Cnpy3 Tfdp2 Btbd7 Spast Ints2 Agfg1 Cacng4 Nphp4 Mpnd Ptcd2 Dhdh Thg1l Tmed1 Elovl6 Hspa2 Pcnx4 C1galt1c1 Gfer Kcnmb4 Eogt Sys1 Septin2
Zfp706 Lrrc75a Prodh2 Rlf Cntd1 Eif4h Abhd14b L1cam Kctd1 Taf6l Abhd6 Fzd9 Pcdhgb5 Ddx46 Ywhae Snx30 Ube2v2 Dgkq Tmx4 Clasp1 Daglb Atp9a Purb Cnot12 Epm2aip1
Spryd4 Gm3625 Mlh3 Cpsf4 Sprr1a Rmnd5a Psmg2 Raly Farp2 Ssmem1 Prpf31 Wdr90 Tmem42 Med14 Efcab11 Rnpc3 Anapc16 Wsb2 Prrc1 Bbs4 Ep400 Wls Lca5 Bcl7a Mettl25b
Cd53 Tut4 Usp37 Mturn Morf4l2 Lyst Lbr Med18 Dip2b Nasp Gpr171 Rbfa Rgs1 Rbfox3 Zfp91 Abat Rai14 Klhdc8b Slc19a1 Adh4 Fbxo45 Arfgap1 Alox8 Glipr2 Mrpl57
Fam53a Siah1b Clgn Narf Rbmx Cenpu Rnf207 Ap3s2 Mfn2 Pot1b Tnip3 Col22a1 Atp11a Pnma1 Ccl9 Mapk14 Clcc1 Ripor3 Capza2 Traf3 Klhdc1 H2bc22 Rlbp1 Enpp5 Slc25a12
Oaz2 Gabarapl2 Trpm7 Puf60 Myzap Myo1f Spaca9 Mtus2 Dcps Gm3604 Timm17a Kcnh4 Tpgs1 Ccdc25 Ap2a2 Supt7l Pgls Nelfe Hccs Slx4 Ndufs2 Eef2kmt Mbd5 Spmap2 Nipsnap3b
Tgfb3 Dnajc8 Poc1b Gm29427 Tomm22 Irak1bp1 Spag5 Abracl Snd1 Jakmip1 Rmc1 Rpia Rad51ap1 Acyp2 Bcap31 Rbpjl Nap1l4 Mkks Ier3ip1 Fbxl20 Obsl1 Nfkb2 Tmppe Dixdc1 Antxr1
S100a2 Necap1 Cep128 Vipr1 Cyld Ptprs Samhd1 Tmem9b Nsl1 Rhd Mfsd2a Gnai3 Parp6 Cep68 Kcnk7 Fam50a H2bc7 Mrpl23 Vpreb1a Marchf9 Otud7a Asnsd1 Gatad1 Mtmr10 Cpm
Helq Gtf2i Dus3l Gadd45g Wif1 Aen Col24a1 Mpp7 Brwd3 Lims1 Ube2k Qtman Psmd7 Metrnl Elac2 Sptb Batf2 Tmem131l Sv2b Wbp2 Wnt6 Gan Ncbp3 Entr1 Ets2
Ube3b Msto1 Tlcd3a Tmem94 Pmm1 Gstz1 Ints1 Stat6 Rasgef1c Gdi2 Thrap3 Vps8 Itpa Suclg2 Fnta Map3k12 Mcidas Usp8 Cyb5b Cox16 Pex16 Flii Dusp10 Ube2j2 Cdkn3
Acot8 Sox21 Creb3l2 Cnnm1 Trpv3 Parvg Mtus1 Agap3 Hsd17b11 Zbtb10 Zbtb6 Mrpl37 Elovl1 Uggt1 Gstp1 C2cd5 Tmem38a P2rx3 Cript Dzank1 Plk2 Jun Ttc7b Kcnh1 Kdm3a
Cplx3 Cabp1 Tmed2 Impdh1 Sfxn2 Kif5b S1pr2 Stim2 Lef1 Utp15 Zfp954 Stox1 Spdya Slc38a12 Ttc9b Fgr Abi2 Zmym1 Mettl2 Zzz3 Sez6 Tpi1 Tmem101 Fbxo9 Rab14
Pias4 Lmbr1 Cdc6 Zfp184 Pnrc2 Skp1 Odf2 Zfp119b Or13a19 Spink2 Rps12 Ffar2 Tada2a Nat8f1 Upf3b Bub3 Scamp3 Smim14 Gas2l1 Lmln Kctd21 Pebp1 Kdm5c Ccl1 Taco1
Gba1 Josd1 Fgf15 Zfand6 Atf2 Kcnq4 Gtpbp1 Tmsb4x Gpaa1 Spata1 Tac2 Rab10 Polr2a Dkc1 Dusp8 Ttc9c Gcc2 Fmr1 Amd1 Afp Caskin1 Exosc4 Hmgn5 Cpne3 Dcp2
Paox Cited2 Tbrg4 Riox1 Cdkl3 Marveld1 Fth1 Pex19 Wdr7 Crkl Srsf3 Nrgn Snx24 Dcun1d4 Chmp2a Alg9 Gemin2 Aplp1 Rilpl2 Gm10604 Adam33 Calhm1 Psma2 Srgap1 Lag3
Ebpl Yaf2 Slc26a2 Zbed3 Lrrc8a Ndufa9 Spx Zfp239 Rasgrp2 Gtf3c4 Mok Tfpt Kcnk13 Zfp84 Ssh1 Folr1 Elp3 Atf1 Calu Ska2 Usp27x 9930111J21Rik2 4933427D14Rik Timeless Tmco4
Sh3glb1 Trbv17 Irf6 Stk36 Klrc2 Tmco6 Elf2 Ccr6 Slc25a46 Vegfd Pdyn Aff1 Pfas Ccnd1 Usp32 Ntpcr Tuba1c Seh1l Ndufs5 4930519P11Rik Exd1 Ube2z Crebzf Fundc2 Trat1
Fam117a Pin1 Wdr83 Zfp599 Dusp4 Irak3 Cxcr6 Crybg2 Diablo Cc2d2a Asap1 Mixl1 Zfp62 Lnx2 Rinl Ddx11 Jade3 Rad17 Macroh2a1 Dynlt5 Eif6 Tbr1 Rab3gap2 Pdzd2 Foxp4
Fam53c Eif3e Amer1 Zmym2 Frs2 Slc25a4 Opa1 Ing2 Trbv21 Spns1 Stard4 Axin2 Clcn6 Stk16 Msrb1 Bcl2a1c Nacad Atp8b5 Irf2bp2 Cux1 Ube2q2 Zbtb37 Hexd Gimap4 Fam131b
Phyh Papola Cep135 Ablim2 Ranbp1 Tpst2 Arhgap1 Tmem39a Chaf1a Iffo2 Thop1 Dock4 S100a4 Haghl Atp8b2 Supt6 Enkd1 Trmt1 Dhx9 Tspan13 Cilp2 Zswim3 Pdpk1 Smarcad1 Nphp1
Baiap2 Szrd1 Fndc3a Mrm2 Ssr3 Nek1 Wfdc3 Ift57 Ftsj3 Gal Trib1 Plk4 Dut Kif18b Strap Meis1 Hlcs Camk2n1 Zfp65 Mmp9 Schip1 N4bp3 Usp9x Dele1 Stoml2
Tdrd5 Serpina9 Gpnmb Lmo7 Ndufaf6 Ankrd27 Nck2 Cav1 Lmtk2 Rpl12 Zrsr2-ps1 Mybbp1a Depdc1a Swt1 Bicdl2 Psmd4 Als2 3110070M22Rik Snx1 Stk32c Ammecr1l Scyl3 Hacl1 Bst1 Tnfrsf1a
Nsrp1 Derpc Mcmbp Trappc6b Taf9 Fxr2 Nipal3 Ldlrap1 Bambi Iqcc Kdsr Cblc Capzb Bag2 Dimt1 Shoc2 B3galnt1 Mertk Fau Plekhb1 Klhl21 Rev1 Nek3 Ccnt2 Slc5a8
Mea1 Pcmt1 Atp2c1 Cul7 Xxylt1 Pogk Bap1 Smn1 Myo1h Mbd3 Ap1g1 Tspyl4 Sgo2 Prrt1 Antxr2 Gm49342 Slc12a6 Zfp935 Trav6n-6 Stx11 Ftl1 Add1 Drc1 Arhgdia Naif1
Dkkl1 Zfp874b Lfng Cnep1r1 Atmin Tarbp2 Tspoap1 Ints8 Inafm1 Jdp2 Sfxn4 Mapda Cox7a2 Cdc73 Cadm4 Paqr3 Cndp2 Hipk4 Lsm14a Emc1 Rnf186 Kcnt1 Arpc3 Iqcf4 Tmub2
Aff4 Card9 Inpp5b Calhm2 Vrk3 Adgrl1 H2ax Rrs1 Nfkbil1 Fmo5 Rbpj Ppp6r3 Rab26 Chst12 Efna1 Sqle Dcp1a Txndc5 Krtap5-4 Pnpt1 Tmem203 Nos1 Tap1 Psmc5 Nusap1
Rnf227 Cd244a Hspa13 Gm29394 Ca12 Slc2a3 Trim58 Tmem116 Sgpl1 Slc17a6 Ttc21a Ccnf Cisd2 Ptpn18 Specc1 Oxsr1 Il3 Chd4 Rae1 Prdm14 Pacsin3 Doc2g Marchf5 Rnf126 Tpbgl
Mllt6 Lamtor4 Eapp Camta2 Ighv1-78 Kdelr2 Mtrf1 Eml2 Ppig Icmt Tgfb1 Iars1 Tbc1d14 Ppp1r14b Cdc25b Intu Polr2m Vps45 Lrrc49 Nfxl1 Glrp1 Arhgap40 Irf2 Bcl2 Zfp169
L3hypdh Mrps18b Dnajb5 Dysf Septin4 E2f6 Nfkbib Vwc2 Carnmt1 Kif3a Arpp21 Pym1 Dolk Ddx39b Ephb2 Prtg Slc30a1 Fdxacb1 Ehhadh Epn1 Atg3 Rab3ip Ppfibp1 Unc45a Sema7a
Inpp4b Mtfr2 Plscr3 Ssu72 Gstk1 Dop1b Fas Arfgef1 Septin1 Zfp148 Cmtm7 Trim62 Pitx2 Catsperg1 Dcaf5 Os9 Txn1 Zfp746 Ggps1 Fkbpl C8g Dapk2 Srrd Knstrn 8030441M13Rik
Runx3 Arl4a Cox11 Ankhd1 Arhgef28 Hrob Sf1 Mr1 Pdcd10 Sucla2 Tmem65 Wdr24 Rars2 Dlk2 Nomo1 Ccng2 Nfu1 Rpl36 Or6e1 Pomp Dnlz Ssbp2 Ddx59 Tmem267 Aqp3
Ccser1 Acy3 Ttc41 Pmm2 Serpinb6a Or6ae1 Mapre3 Srcin1 Mettl14 Fam171a2 Tfap4 Vma12 Napa Itga9 Socs2 Tomm34 Lsm8 Arsa Cdc40 Cdk11b Elovl4 Tbc1d15 Tzmp1 Tcta Mest
Ntng2 Atxn7 Ccnt1 Cct7 Nolc1 Dgkz Atp5mj Lcmt2 Dlgap3 Zmym3 Galnt9 Tmem223 Peli1 Git2 Pde12 AU041133 Tmem80 Slco3a1 Dagla Agpat2 Mtmr11 Prkaca Il31 Peg10 Gcc1
Blcap Nagpa Ccdc181 Ptprj Hmbs Tm2d3 Dpf3 Foxp1 Hps1 Zbtb45 Rundc1 Ift74 Tm9sf2 Gzmm Tbk1 B9d1 Nbn Orai3 Cops7a Rsf1 Chd5 Kif7 Tmem53 Lars1 Mbip
Sh3yl1 Rnf44 Phkb Hcn3 Ltbp4 Mrrf Stn1 Glod4 Mtx1 Gabpb2 Gpd1 Macrod1 Reep6 Sema6b Cd164 Lyzl4 Hax1 Boll Clba1 Afg2a Nfkbid Ror2 L3mbtl3 Amdhd2 Jmjd4
Rps6ka3 Jmjd8 Lsr Dusp2 Ppp4c Gjb4 Tmem120a Smim5 Far1 Haspin Fmnl3 Lrpprc Vps16 Bfsp2 Zfp82 Cbx8 Trp53i11 Bcorl1 Utp23 Gbp6 Pdxdc1 Snapc2 Cops6 Psmc2 Cst7
Nfatc2ip Pla2g15 Arl8b Taf1c Pcnx1 Stambpl1 Incenp C2cd2 H2-T22 Heca Slc30a7 Tvp23b Rbm12b1 Gh Zfp384 Coro1c Gnl3 Arpc5l Neurl2 Slc9d1 Zfp54 Polr3b Gsto1 Zxdc Sidt1
Cnn3 Oxa1l Dync1h1 Man2a2 Trrap Irak4 Xkr6 Tcf19 Clec2d Minpp1 Prxl2c Apcdd1 Ahrr Rrp1b Chil5 Polg2 Mgat4a Ca9 Armcx6 Kansl2 Rnf14 Tmem69 Stpg2 Pphln1 Acadsb
Mindy2 Stat5a Gapvd1 Tmem41b Midn Cnnm2 Dhx15 Man1a Nexmif Pck2 Wdr59 Map7d1 Ttll13 Rmi2 Mapre1 Ctr9 Tbc1d23 Lgr6 Cep295 Abt1 Dtx1 Eif4g2 P3h1 Trappc6a Pak1
Tmem198b Eif1ax Pgap6 Tax1bp3 Mcee Gm8113 Marchf3 Il15ra Susd4 Psma1 Tmem108 Tm2d1 Pidd1 Tor3a Abcd4 Crlf3 Nrip3 Ranbp2 Eef1g Ube2i Cmip Rcbtb1 Csrnp3 Snx18 Taf7
Socs7 Rapsn Pdzd9 Cep89 Nicn1 Zfp119a Piezo2 Uck2 Gadd45a Ttll10 Capn3 Hsf2 Zbtb42 Atraid Uba3 B3galnt2 Cnot10 Zfp36l1 Lrif1 Ppp4r3b Sec63 Slc36a1 Smyd4 Phlpp1 Il21
Sars2 Zscan20 Cd68 Ppp5c Spring1 Sfr1 Nenf Supt20 Col25a1 Klhl28 Itgav Rab7b Efnb2 Fam171a1 Tex30 Ube2t Gmnn Nudt5 Clu Slc25a5 P2rx4 Plek2 Agbl5 Lrrfip2 Dynlrb2
H3c1 Taf12 Mcm10 Copa Cnst Rexo2 H2ac22 Efna4 Pbld1 Tspo2 Fbh1 Rbm34 Lcp1 Selenok Tubd1 Chst15 Adam9 Gtf3c6 Wtap Sp8 Rab34 Tsku Cped1 Dnajb14 Dio1
Eri1 Stra6 Ank Rara Gnptab Btla Pros1 Zbtb20 Slc35g1 Bola3 Rab5c Stk10 Alg14 Fam167a Abcb4 Hnrnpk Lins1 Senp5 Ttf1 Lypla2 Arpc2 Ap4s1 Cic Plekha7 Mnd1
Gm4707 Akap11 Slc37a2 Ticrr Odad4 Dync2h1 Pnpo Thap11 Glipr1 Dnajc12 Med12 Naa40 Zfp319 Smarcd1 Cgn Stx4a Hnrnpab Ccdc92b Wdr74 Hipk3 Unc45b Pon2 Zbtb25 Suv39h2 Cs
Tlr7 F2rl2 Cops4 Dym Prkra Otulinl Hook1 Nek6 Mgat4b Rgs2 Jmjd1c Ca10 Ttc8 Bcl2a1d Sdcbp2 Bicdl1 Samd8 Usp36 Arl2bp Apaf1 Smndc1 Aurkb Il20ra Mfng Zfp120
Hes2 Asb1 Zbtb2 Cpsf1 Slc4a11 Csk Alg5 Rpl26 Uhrf1 Synpo Uba6 Rmdn3 Nrde2 Bltp3b Adgrb2 Mcm4 Senp7 Hikeshi Tnrc6c Filip1 Septin7 Fbxl4 Bbof1 Bcl2l13 Creg2
Sra1 Kbtbd8 Mettl26 Tnfaip8l2 Cby1 Arrdc1 Tmem33 Ccdc83 Acot7 Entpd7 Stip1 Itpr3 Cep126 Ms4a5 Mctp2 Huwe1 Emc3 Synm Pdcd7 Il4i1 Inhbb Zfp593 Dcxr Klhdc2 Bace1
Hemk2 Rad52 Tbc1d13 Polr2l Spopl Cacfd1 Nxf1 Vps35l Fkbp1a Cyp2d22 Gm21981 Hspb7 Rrm1 Ttf2 Jmjd7 Wdtc1 Col26a1 Eme2 Atp6ap2 Gm15446 Rab11fip1 Tatdn2 Spdye4b Brap Actr3
Cdk20 Dhx29 Elmo1 Kif23 Zcrb1 Dvl3 Uqcc5 Rab6a R3hdm4 Yeats2 Ubqln4 Patl1 Brms1l Cd6 Hyou1 Sec22a Sfi1 Ccni Plxdc2 Arhgef10 Ccndbp1 Dclk1 Rnf8 Sptssa St13
Nsd3 Atp2c2 Plppr2 Cpsf3 Crbn Enc1 Nmur1 Dlx2 Ciao2b Crot Gm11172 Nipsnap1 Dok4 Nme7 Dennd4a Cyb5rl Mdp1 Gm14325 Trim6 Gtf2e1 Sumo1 Hdhd5 Rbm5 S100a10 Uri1
Fem1a Igsf8 Gabpa Wdr75 Fam98a Gm10720 Rps17 Prss42 Pgam5 Ston1 Cdkn2a Sh3glb2 Tnnt2 Nifk Gpr25 Fam120a Slc35e3 Hdac6 Zfp410 Arhgap10 Rnaseh1 Klhl20 Naa12 Lrrc24 Acadm
Mcm2 Gm26938 Ttc5 Rcor2 Pofut1 Bst2 Steap3 Prss43 Upp1 Zmat2 Zcchc2 Gemin7 Pycard Plekhb2 Fam168a Zfp85 Pdhb Nosip Zfp641 Mgll Oip5 Nfil3 Srxn1 Ndufs4 Gm28041
Wdr36 Cryzl1 Atpaf2 4833439L19Rik Otud1 Apoh Prelid2 Gzmb Bend3 Sec24c Ms4a6b Arl14ep Noct Dpp4 Tspyl2 Slc7a1 Slc7a7 Plxnb2 Abraxas1 Zfp345 Mcm3ap Usp21 Atp9b Mpv17l Gaa
Cul2 Mvb12b Bysl Trappc1 Vps13b Rab3a Rfx2 Nabp2 Atp6v0b Med4 Nr3c2 Utp11 Psmd2 Zfp273 Mcph1 Zbtb32 Lsg1 Stac3 Psmd6 Cog6 Tmem278 Cdkn1b H2ac12 Tor1aip2 Rpl39
Dock9 Afmid Stmn1 Cdnf Serpinb5 Smpdl3b Mettl9 Elof1 Rufy4 Gm13275 Lrrc40 Sgms1 Slc43a2 Upb1 Irf1 Lrfn4 Gdap2 Zfp956 Taf4b Flywch1 Ergic1 Fbxo33 Asph Ssbp3 Sphk1
Hddc2 Phgdh Cd7 Rbm4b Cox6a1 Cdk19 Tns1 Vcpip1 Kri1 Rpl32 Sh3gl1 Sh2d1b1 Pwwp2b Aph1a Nup85 Chd6 Rttn Lrrc57 Gnpnat1 Umps Sf3b2 Rnft1 Adam8 Zc3h7a Nipal4
Tjp2 Akap10 Eif4enif1 Mypop Brf2 Homer3 Nudt9 Tmem63a Aldh3a2 Zgpat Dld Mrpl52 Ep300 Krtcap2 Npm3 Cacna1a Zfp248 Lmbrd2 Med10 Cgrrf1 Saysd1 Tor1b Sod2 Zfp605 Rasa2
Vapa Dnajb9 Fahd2a Bbs1 Gart Megf10 Ercc6l2 Ighj1 Ap2a1 Dnajc4 Slfn9 Mrps16 Clcn5 Atg4b Hs1bp3 Cib1 Casp7 Numb Evi2b Togaram1 Accs Comt Slc66a2 Cd44 Cyc1
Hacd2 Hspa8 Usp39 Pom121l2 Zfp646 Cactin M1ap Znhit1 Ttyh1 Ddx39a Nkd2 Calhm6 Gga1 Egfl7 Ppcs Oga Scp2 Aldh1a3 Abca2 Sstr3 Eml6 Them6 Insc Gfm1 Rhcg
Ghdc Bmpr1a Lrrc8b Galns Smg1 Acot2 Hook3 Btnl9 Ca14 Ivd Zbtb40 Fah Tdrp Ntmt1 Slc3a2 Mboat7 Igsf3 Gm15517 Tmem79 Snx4 Ap3m1 Ptcd3 Coa6 Bivm Dntt
Pitpna Pmpcb Cradd Foxa3 Fads6 Alkbh8 Skic3 6820408C15Rik Sap30bp Ermp1 Snrpd3 Gpsm3 Eif4a1 Cfap97d1 Ubxn2b Atxn7l1 Socs3 Snx16 Nuf2 Ggnbp2 Gm973 Hook2 Gm21969 Zfpl1 Abtb3
Ptgs1 Nemp2 Elf5 Ctdspl2 Ak9 Rpl7 Flad1 Hoxa11 Pfdn5 Asphd1 Cops8 Cux2 Rdh12 Pigt Psme3ip1 Klc4 Zfp386 Recql Cep44 Senp6 Shisa9 Lrrc59 Gzme Tpd52 Slc25a25
Rusc1 Atp6v0e Dram2 Klhl8 Pcm1 Pik3r1 Atxn2 Rpp25l Ulk2 Setd1b Vps28 Lman1 Ndufa13 Ewsr1 Klhl15 Rbbp9 Zkscan6 Tap2 Hopx Zfand2a Bet1l Mtres1 Dcaf7 Edf1 Crabp2
Efhd2 Sptlc1 Lzts1 Rpl9 Btbd19 Mtfr1 AA474408 Rmi1 Dhps Dynll1 Ggnbp1 Btbd8 Zfp772 Cr2 Thap4 Pigp Psma3 Gm29094 Bora Timm10b Gemin8 Nthl1 Grk5 Rbm43 Mcm8
Ptbp3 Rapgef4 Ttc34 Atp6v1f Clic1 Zfp799 Cdc7 Slc25a40 Mcu Mrpl24 Nr2f6 Serp1 Ndufb8 Supt16 Ier3 Fbxo32 Atg13 Septin8 B930094E09Rik Il17rb Mynn Timp3 Tmem43 Srl Dnajc22
Isg20 Tmem248 Cyb5r4 Vcp Ppt2 Kash5 Plin3 Atf5 Rpl13 Pip4k2c Krt34 Ppm1b Rbm48 Gm13539 Ppard Abcb8 Wasf2 Rsl1 Trp53 Faf2 Dus2 Ptrh2 Wapl Fkbp4 Pole3
Mprip Cybc1 Nhej1 Mpst Fkbp1b Zpr1 Prdm2 Yes1 Sardh Acp5 Mgmt Tstd2 Aldh18a1 Ubash3a Fastkd2 Hars1 Actr3b Sgk3 Sema4c Kcnj2 Gata1 Nol9 Tmigd3 Ndfip1 Mplkip
Immt Scarb1 Cops7b Fosb Tlr9 Ing5 Selenos Smarcd2 Cep162 Scd2 Tmem19 Atp6v1c1 H3c2 D630045J12Rik Hinfp Bpnt1 Trdmt1 Syngr3 Bhlhe40 Nol6 Birc2 Zswim1 C2cd3 Cysrt1 Ptk2b
Dyrk1b Sntb2 Tesk2 Map3k6 Dtd1 Pkdcc Foxo6 Ttyh3 Rangap1 Ift122 Slc33a2 Ppp1r12c Krt42 Cdipt Map7 Ptpa Triap1 Spink10 Rbis Cryz Ccp110 Sh2b3 Ston2 Commd7 Manbal
Septin10 Apba3 Immp2l Etv4 Pitpnm2 Mesd Rab40b Rbak Ctsw Exoc5 Arglu1 Il13ra1 H2ac7 Oas1c Wdr62 Cdc42se2 Ngef Gsdme Gm43738 Ubfd1 Vmn1r4 Mtch2 Plekho2 Nectin3 Abca14
Actn1 Atl3 Chd2 Akap13 Lmna Mex3b Bzw2 Strbp Slc39a7 Tepsin Xylb Nsa2 Zfp523 Cog4 Samd13 Dek Map1a Pou2f2 Tceal9 Lingo1 Rps6kb2 Snai1 Poldip2 Dnttip2 Trabd
Trp53i13 Garnl3 Traf4 Enpp4 Lrrc23 Id2 Irf7 Xkr8 Slc35b4 Pxk Srpk2 Gm13889 Rab5a 2010109A12Rik Snx13 Dync1i2 Itgb3 Praf2 Inpp5e Slfn4 Rnf168 Eya3 Tmem168 Klrd1 Rcc1
Mex3c Mbp Zfp830 Klhl3 Pam Nras Ankrd37 Csde1 Ccpg1 Psph Cdkn2b Slc30a6 Ttc24 Pum3 Xylt1 B230217C12Rik Hrh2 Lsm1 Zfp608 Gltp Ramac Podn Kptn Cttnbp2nl Ankrd55
Fam174a Txnrd3 Mlf1 Cp Tnip1 Sytl1 Emg1 Tigar Ccdc15 Fam161b Etv6 Rbck1 Gsap Fzd7 1700020L13Rik Usp25 Pitpnc1 Pmf1 Cdkn2d Emc9 Heatr5a Mrpl34 Ilf2 Nox1 Degs1
Gpr137 Myof Zfp365 Psmb7 Zfp810 Mief2 Gpsm1 9430015G10Rik Iqsec1 Bin3 Cnot6l Fam53b Pop4 Hip1r Cenpx Ifit1 Igf2bp3 Faim Hic2 Zfp708 Tmem126b Smyd3 Nfat5 Atg2a Gm21738
Trim24 Chd9 Hoxb4 Gyg1 Birc3 Tmem143 Nkapd1 Dctn5 Zfx Vmac Zscan10 Vwa5a Adsl Nif3l1 Zfp236 Commd6 Mtln Prmt6 Pabir2 Aste1 Lipa Cnppd1 Tspan15 Cnot7 Rtkn
Thrb Gps1 Slc30a3 Kif3b Pde4d Rabggta Psd Mtap Ect2l Dffb Spo11 Skil Il2ra Naa60 Fbrsl1 Pcnx2 Hbq1b Alg12 Zfp575 Ttc17 Calcrl Dok2 Sertad2 Tm9sf1 Twsg1
Dbt Bik Babam2 Cage1 Zfp438 Lrrc27 Pus1 Lacc1 Lactb2 Myo18a Kiaa0100 Cemip Nptx1 Gypc Cep112 Smc6 Zscan21 Slc39a11 Fam78b Rell1 Tcf12 Ipo13 Wnt1 Selenom Ndufa8
Plek Man1a2 Tmem185a Zfp1006 H2-T23 Rnf139 Gm26965 Zcchc4 Ppwd1 Nol11 Dpp9 Bri3bp Megf8 Lgi1 Dhfr Spaca3 Chdh Pet117 Spaca6 Tfcp2 Fam107a Irgm2 Il24 Chmp7 Prdx3
Calr3 Cnpy2 Rpap2 Prpsap1 Fbxo4 Nppb Ubxn11 Bpifb4 Mthfd1l Pgm3 Irgm1 Slf1 Tars2 Fen1 Mrpl58 Chadl Thumpd1 Tmem127 Ifi203 Ski Snap47 Sft2d1 Mafa AU040320 Det1
Manea Nudt7 Zranb3 Ndufaf7 Tmem156 Arfgap3 Clasrp Map4k5 Ilf3 Cpsf7 Tlnrd1 Acad9 Zfp1003 Odr4 Mob3a Pcdhgb6 Olfm1 Diras2 Adipor2 Rida Nfs1 Adss2 Ca5a Gm17535 Shmt1
Vwa5b2 Cd40lg Uxs1 Fam193b Zfp524 Plpp2 Klrb1b Dync1li2 Sf3a2 Pak6 Il4ra Fbxo46 Fut7 Kdm4a Pcsk7 Sbk3 Aipl1 St3gal6 Pias2 Zfp280c Klf7 Nrbp1 Gmip Stc2 Ptpdc1
Mospd1 Pdp2 Ptpn1 Cx3cl1 Mylk4 Syt2 Polm Gm9958 Dhrs11 Klre1 Trappc9 Hnrnpd Opn3 Ddx55 Dapk3 Zfp764l1 Kcnc3 Traf3ip2 Mob3b Akap12 Fat2 Get4 Efemp2 Sec61b Pfdn6
Pex11a Dedd Trbj1-2 Ikbkg Cyb5d2 Phf6 Stil Casp3 Mfsd8 Cfap46 Cfap44 Api5 Tmem169 Polr2i Ap1s3 Pick1 Aurkaip1 Sinhcaf Zfp759 Rasgrp1 Mrps6 Bpifc Kbtbd4 Ccnq Creld2
Mars2 Ap1m1 Sgca Tbc1d10a Yjefn3 Sin3b Zfp692 Znhit2 Oxsm Clec2h Ssbp1 Psma4 Clk2 Ltv1 Gnal Zfhx2 Ndufs6 Polr3h Ssr1 Ntrk1 Smad5 Six5 A730061H03Rik Fbxo43 Neil1
Fancg Rbms2 Gopc Amer3 Slc6a8 Sec24b Terf2ip Gstm7 C1qbp Cep170 Nav2 Pex1 Orc2 Scai Slc41a2 Rad23a Rsrp1 Lrrc4 Tmem234 Tmem198 Arhgef17 Phf10 Pold2 Cbx7 Svbp
Oprd1 Cst3 Pgp Espl1 Serpinb6b Pdlim1 H13 Chmp5 Scn8a Nme8 Ganc Rpl18 Cacna1c Tex261 Mpc1 Nav1 Zfp696 Wbp4 Bud23 Rad9b Ppp4r1 Rpgrip1l P4htm Neil3 Atm
Nudt22 Prepl Rhbdd3 Akt3 Ighj2 Krt24 Amhr2 Ap1b1 Creb3l3 Cyp4f13 Nlrc3 Slc35a4 Arfgef2 Mettl27 Rbm22 Foxk2 Med1 Pigo Mms22l Isoc1 Ech1 Rex1bd Mak Tufm Idh3b
Cisd1 Ncoa4 Hmox2 H2-T13 Safb Smap1 Gypa Lsm10 Il12rb1 Aox1 Micall2 Rcbtb2 Mgme1 Cd3g Pkd2l2 Tcf7l2 Ambra1 Ak4 Wars1 Trim34a Dhdds Leng8 Slc35f2 Pum1 Arpc1b
Irf4 Hif1a Eml4 Heg1 Spg21 Gsn Zfp932 Dsel Sgsh Epas1 Rrp15 Sh3tc1 Git1 Chchd4 BC049762 Pih1d2 Marchf7 Scaf1 Golga7 Lyrm1 Ttc39b Msx3 Mthfs Zfp740 Mnat1
Ifi27l2a Nup188 Polr3a Ccdc174 Cdc14b Fkbp7 Trp53bp1 Fbll1 Trim3 Nkx2-6 Mast2 Rbl2 Apbb1ip Suox Selenoh Eml3 Foxn3 Yme1l1 Casp6 Fbxo42 Hemgn Zhx3 Pno1 Mrps26 Samd3
Tsen34 Pglyrp2 Pdss2 Nek9 Clec16a Dennd11 Tsr2 Fhip2a Meaf6 Gm10762 Pcyox1 Mrps14 Trpm1 Npc2 Fam222b Or52b4 Cd200r1 Slc25a53 Pimreg Nmi Kctd13 Colgalt1 Atp6v0a2 Mon1b Zfyve21
Ing4 Gpn3 Dynll2 Ttc19 Stk35 Eml5 Sltm Echdc3 Sh2d2a Adi1 Acvr1 Zfp235 Zyx Mto1 Grin2d Gbp9 Mrps15 Sbno1 Sfswap Pdcd5 Wwox Il16 Atg2b Dnajc9 Usp3
Pgm1 Anapc10 Dnajc30 Slc25a48 Tacc2 Snhg16 Pheta2 Lrrc15 Ap2b1 Bcl7b Rbm19 Pank4 Nfia Dpy19l1 Naa25 Rpl27 Spry4 Elapor1 Gcat Mmgt1 Trim68 Cd247 Eef1d Phf11a Ctdsp1
Pard6a Rbm45 Nptn Ppil3 BC106179 Itga10 F11r Plxna3 Dhrs3 Hnrnpdl Tyms Lrrc47 Cdc42ep2 Rps6ka4 Heatr9 Ncoa2 Ndufs7 Atp13a3 Atg7 Fam219b Pglyrp1 Zic4 Ppp4r4 P2ry10b Cmss1
Vps36 Lrrc58 Pnrc1 Matk Slc22a3 Ecsit Zfp518a Sdha Dock7 Clic5 Bad Reep5 Thra Ptpn12 Rptor Zfp560 Cyth1 Ppil6 Tmsb15l Abcg3 Wdr25 Mfge8 Mapk8ip2 Paqr5 Bnip3
Prr13 Sfmbt1 Pik3cg Ddx56 Il17ra Camkv Naa38 Slc17a9 Zfp101 Rapgef6 Chmp1b2 Selenop Pccb Ccdc137 Trappc10 Tmco1 Sulf1 Tram2 Pigv Nubp1 Igtp Dynlrb1 Adck1 Trim28 Morn1
Tcf3 Washc4 Scap Cenpp Mphosph10 Nqo1 Dtwd2 Prcp Gstm4 Coq7 B4galt7 Ifng LTO1 Impact H1f2 Ulbp1 Csrp1 Tfg Ncaph2 Btbd10 Ubap2 Clk3 Fance Lamtor5 Arl6ip1
Top6bl Fut2b Acd Efcab14 Rnd2 Ciao1 Bax Elp5 Ppp1cc Cep192 Lrrtm2 Prpf38b Rnf115 Prss16 Itm2c Socs5 Resf1 Ism1 Smtn Syngr2 Fut10 Tbc1d9b Mad2l2 Mcrs1 Lasp1
Gtf2ird1 Srd5a3 Dipk1b Dctpp1 Gimap7 Klhl4 Oaz1 Phactr4 Wdr47 Thap2 Tmem220 Prcc H2ac6 Fbxw11 Rpl3 Stau2 Exoc8 Ikzf2 Fyn Rnf20 Tbc1d19 Tigd5 Rpl22l1 Dpm2 Foxred2
Etaa1 Spsb3 Ecd Sult4a1 Rbsn Zfp748 Mcm6 Pnpla6 Zfp553 Tex15 Agpat5 Gzma Ranbp3 Or10aa1 Spata2 Cope Fdft1 Pdzk1ip1 Inpp5a Ostc Cmtr1 Ccdc126 C1ra Atp5mf Aida
Pfkfb1 Slc48a1 H1f4 Ndufa11 Nipbl Tsacc Selplg Shld1 Etfdh Def8 Gm10382 Coprs Xrra1 Prdm9 Hras Mfsd6 Avl9 Prps1 Gucd1 Dst Ankrd10 Smarcb1 Arhgef40 Morf4l1 Prrc2b
Man1b1 Cers2 Mmaa 1700064H15Rik Cacng2 Tyw2 Podnl1 Smad7 Dcun1d5 Imp3 Dennd2c Sppl3 Phf8 Txnl4a Scand1 Bbs10 Atxn1l Cdc42ep4 Pex7 Iqck Ehbp1l1 Soat2 Herc4 Mpp2 Luc7l3
Pptc7 Timm9 Ccr4 D5Ertd579e Dnajc27 Denr Malt1 2610021A01Rik Mthfsl Shisa7 Srgn Nubpl Ifi209 Ndufb2 Gpr108 Ythdf1 Tmem64 Sdk1 Cpeb4 Gpr132 Axdnd1 Cracr2b Slc35f5 Rnf40 Rarg
Akr1a1 Fam91a1 Ncbp2as2 Rnf7 Dlg2 Zap70 Ddx42 Gm9949 Usp2 Ice1 Xpo7 Fut1 Cd1d1 Bmp2k Eif4e2 Lzic Ehd2 Heatr5b Tomm5 Bdp1 Pusl1 Saal1 Kin Hoxd8 Pnisr
Map3k1 Thap12 Pdpr Spats2 A830005F24Rik Ccdc110 Lrch4 Fam111a Kif5c Pdss1 Rufy2 Rrm2 Cyp39a1 Zmym4 Psmc1 Eps15l1 Alkbh1 Ubac1 Upk1a U2af2 Atrn Erp44 Gm11149 Abl1 Agps
Stard8 Myo19 Ddost Grhl1 Slc25a26 Serf1 Slx9 Ralgps1 Edn1 Rps29 Cops5 Shkbp1 Zfp507 Wdr81 Map3k5 Fbxl13 Tg Cmc1 Nono Lsm11 Tmem107 Slc30a5 Nfya Tex264 Gprasp3
Med28 Misp3 Fkbp2 Marf1 Lin54 Dgkd Fam114a2 Kcnk2 Rmp64 Epha2 Fgd6 Trim14 Epg5 Zfp455 Rb1cc1 Tbc1d22b Gng2 Ccdc66 Vps35 Mid1 Usp33 Pvr Il1rap Cplane1 Ccnb2
Tlx2 Picalm Syt13 Rfx3 Zfp462 Ndufc2 Sdad1 Cdc25a Etfa Egr3 Cyp4f17 Rab4b H2-Eb1 Tmem184c Edar Fam98c Odad1 Apool Cflar Mapk1ip1 Ints5 Trap1 Phf5a Imp4 Ect2
Map1lc3a Cul1 D430041D05Rik P2ry6 Tada2b Fgf21 Mettl5 Bcl6b Kctd3 Slc25a23 Srpra Ahcy Tpgs2 Fasn Ano10 Hdac9 Recql5 Arid3a Slc5a2 Bsg Zfp558 Mlycd Txnl1 Rala Pbdc1
Slc35d3 Ephb3 Brpf1 Flna Inca1 Ndufa10 Ankzf1 Pcdhgb7 Asb15 Serbp1 Ddrgk1 Col13a1 Trpm8 Usp42 Drc10 Icam1 Haus8 Dusp13 Gsg1l Irag1 Bcan Adora2a Timmdc1 Ip6k1 Gba2
Timm50 Ihh Arhgap30 Spata33 Gfpt1 Pcif1 Ptov1 Eef1akmt3 Ocel1 Spr Agrn Osgep Cnga4 Mysm1 Cdip1 Acte1 Mex3d Lif Pdcd4 Ttll4 Grk6 Mpp1 Cstf2t Drd5 Kpna6

Transcription factor: Tbx21 (T-box 21)
